regulation of protein K48-linked deubiquitination (GO:1903093)
Homo sapiens, miEAA, GO Annotations indirect mature

microRNAs (98):
- hsa-miR-101-3p
- hsa-miR-106a-5p
- hsa-miR-106b-5p
- hsa-miR-1199-5p
- hsa-miR-122b-5p
- hsa-miR-1256
- hsa-miR-1297
- hsa-miR-130b-3p
- hsa-miR-130b-5p
- hsa-miR-142-3p
- hsa-miR-148a-3p
- hsa-miR-148b-3p
- hsa-miR-152-3p
- hsa-miR-17-5p
- hsa-miR-183-5p
- hsa-miR-18a-3p
- hsa-miR-19a-3p
- hsa-miR-19b-3p
- hsa-miR-20a-5p
- hsa-miR-20b-5p
- hsa-miR-219a-1-3p
- hsa-miR-219a-2-3p
- hsa-miR-219b-3p
- hsa-miR-2681-5p
- hsa-miR-26a-5p
- hsa-miR-26b-5p
- hsa-miR-27a-3p
- hsa-miR-27b-3p
- hsa-miR-29a-3p
- hsa-miR-29b-3p
- hsa-miR-29c-3p
- hsa-miR-30a-5p
- hsa-miR-30b-5p
- hsa-miR-30c-5p
- hsa-miR-30d-5p
- hsa-miR-30e-5p
- hsa-miR-31-5p
- hsa-miR-3125
- hsa-miR-3163
- hsa-miR-3646
- hsa-miR-3662
- hsa-miR-3675-5p
- hsa-miR-3916
- hsa-miR-4255
- hsa-miR-4272
- hsa-miR-4282
- hsa-miR-4465
- hsa-miR-4466
- hsa-miR-455-3p
- hsa-miR-4699-5p
- hsa-miR-4706
- hsa-miR-4709-3p
- hsa-miR-4714-3p
- hsa-miR-4723-5p
- hsa-miR-4749-5p
- hsa-miR-4753-3p
- hsa-miR-4760-3p
- hsa-miR-4778-3p
- hsa-miR-4796-3p
- hsa-miR-486-3p
- hsa-miR-498-5p
- hsa-miR-513a-5p
- hsa-miR-519d-3p
- hsa-miR-520d-5p
- hsa-miR-524-5p
- hsa-miR-526b-3p
- hsa-miR-548ae-3p
- hsa-miR-548ah-3p
- hsa-miR-548aj-3p
- hsa-miR-548am-3p
- hsa-miR-548aq-3p
- hsa-miR-548j-3p
- hsa-miR-548x-3p
- hsa-miR-5571-5p
- hsa-miR-5582-3p
- hsa-miR-5682
- hsa-miR-5698
- hsa-miR-570-3p
- hsa-miR-6513-3p
- hsa-miR-6516-5p
- hsa-miR-675-5p
- hsa-miR-6751-3p
- hsa-miR-6795-5p
- hsa-miR-6807-5p
- hsa-miR-6809-3p
- hsa-miR-6825-5p
- hsa-miR-6859-5p
- hsa-miR-6870-5p
- hsa-miR-6871-3p
- hsa-miR-6875-3p
- hsa-miR-6885-3p
- hsa-miR-6887-5p
- hsa-miR-7106-5p
- hsa-miR-7111-5p
- hsa-miR-744-5p
- hsa-miR-766-5p
- hsa-miR-767-5p
- hsa-miR-93-5p
